GO term: sphingosine kinase activity
Species: Candida albicans SC5314
Database: Gene Ontology annotations
Description: Catalysis of the reaction: a sphingoid base + ATP = a sphingoid 1-phosphate + ADP + H+.
Identifier: GO:0008481
Parent terms: is a lipid kinase activity; is a phosphotransferase activity, alcohol group as acceptor
Aspect: molecular function
Evidence codes: IBA biological aspect of ancestor

Genes annotated directly (1):
- LCB4 (sphinganine kinase): enables, IBA
